wax biosynthetic process
Homo sapiens, Gene Ontology annotations

The chemical reactions and pathways resulting in the formation of wax, which includes C16 and C18 fatty acids.

Identifier: GO:0010025
Synonyms: wax anabolism; wax biosynthesis; wax formation; wax synthesis
Parent terms: is a wax metabolic process; is a fatty acid derivative biosynthetic process
Aspect: biological process
Evidence codes: IEA electronic annotation; ISS sequence or structural similarity; TAS traceable author statement

Genes annotated directly (4):
- AWAT1 (acyl-CoA wax alcohol acyltransferase 1): involved in, TAS
- AWAT2 (acyl-CoA wax alcohol acyltransferase 2): involved in, TAS
- FAR1 (fatty acyl-CoA reductase 1): involved in, TAS; ISS; IEA
- FAR2 (fatty acyl-CoA reductase 2): involved in, TAS; IEA
